Phenotype: mitochondrial content increased
Species: Caenorhabditis elegans
Database: WormBase phenotype annotations
Description: Animals exhibit increases in the overall amount of mitochondria present in the animal, as determined by, for example, Mitotracker staining.
Identifier: WBPhenotype:0002267
Parent terms: is a mitochondrial content variant

Genes whose perturbation gives this phenotype (14):
- aak-2 (5'-AMP-activated protein kinase catalytic subunit alpha-2): (allele) WBPaper00035277
- atg-18 (Autophagy-related protein 18): (allele) WBPaper00055078
- daf-2 (Insulin-like receptor subunit beta;Protein kinase domain-containing protein;receptor protein-tyrosine kinase): (allele) WBPaper00056618
- gei-8 (Nuclear receptor corepressor 1): (RNAi) WBPaper00040415
- jnk-1 (Stress-activated protein kinase jnk-1): (allele) WBPaper00035277
- mec-12 (Detyrosinated tubulin alpha-3 chain): (allele) WBPaper00066879
- phb-1 (Mitochondrial prohibitin complex protein 1): (RNAi) WBPaper00035277; (RNAi) WBPaper00045812
- phb-2 (Mitochondrial prohibitin complex protein 2): (RNAi) WBPaper00035277
- rgs-2 (RGS domain-containing protein;Regulator of G-protein signaling rgs-2): (RNAi) WBPaper00054178
- rict-1 (RICTOR_N domain-containing protein;Rapamycin-insensitive companion of mTOR domain-containing protein): (RNAi) WBPaper00045812
- sgk-1 (Serine/threonine-protein kinase sgk-1): (RNAi) WBPaper00045812
- unc-51 (Serine/threonine-protein kinase unc-51): (allele) WBPaper00055078
- utp-20 (DRIM domain-containing protein): (allele) WBPaper00058882
- wrn-1 (ATP-dependent helicase wrn-1): (allele) WBPaper00058882
